PMC2883292__F2
Homo sapiens, Harmonizome dataset PFOCR Pathway Figure Associations 2023

Signaling through the PI-3 Kinase-Akt pathway (Pathway Figure Optical Character Recognition, )

Study: PMC2883292
Link: https://pfocr.wikipathways.org/figures/PMC2883292__F2.html
Set type: pathway

Genes (9):
AKT1, AKT2, AKT3, BAD, ILK, IRS2, MTOR, PDK1, SRC
